Organism: Homo sapiens
Source: Harmonizome dataset PANTHER Pathways
Set type: pathway
Association: protein-pathway associations from curated pathways
Measurement: association by literature curation

Genes (8):
- PER2 (period circadian regulator 2)
- BMAL1 (basic helix-loop-helix ARNT like 1)
- PER3 (period circadian regulator 3)
- PER1 (period circadian regulator 1)
- CRY2 (cryptochrome circadian regulator 2)
- CSNK1D (casein kinase 1 delta)
- CRY1 (cryptochrome circadian regulator 1)
- CLOCK (clock circadian regulator)

Gene set: Circadian clock system
Link: http://www.pantherdb.org/pathway/pathDetail.do?clsAccession=P00015
